Organism: Homo sapiens
Source: Enrichr library Elsevier Pathway Collection
Set type: genes taking part in a curated pathway
Resource: http://www.transgene.ru/disease-pathways/

Genes (21):
ADAM17 DLL1 DLL4 DTX1 JAG1 JAG2 MAP2K1 MAP2K2 MAP2K3 MAP2K4 MAP2K6 MAP2K7 MAP3K1 MAPK1 MAPK14 MAPK3 MAPK8 MAPK8IP1 NOTCH1 NOTCH2 TCF3

Gene set: NOTCH -> TCF3 Signaling
